# glycerol-3-phosphate biosynthetic process

Organism: Escherichia coli K-12
Source: Gene Ontology annotations
Aspect: biological process
Evidence codes: IEA electronic annotation

The chemical reactions and pathways resulting in the formation of glycerol-3-phosphate, a phosphoric monoester of glycerol.

Genes annotated directly (1):
- gpsA (glycerol-3-phosphate dehydrogenase): involved in, IEA

Identifier: GO:0046167
Synonyms: glycerol-3-phosphate anabolism; glycerol-3-phosphate biosynthesis; glycerol-3-phosphate formation; glycerol-3-phosphate synthesis
Parent terms: is a glycerol-3-phosphate metabolic process; is a organophosphate biosynthetic process; is a carbohydrate derivative biosynthetic process
